Gene list: TEK
Organism: Homo sapiens
Source: Harmonizome dataset KEA Substrates of Kinases
Set type: kinase
Association: substrate-kinase associations from low-throughput or high-throughput phosphoproteomics data
Measurement: association by data aggregation
TEK tyrosine kinase, endothelial. This gene encodes a receptor that belongs to the protein tyrosine kinase Tie2 family. The encoded protein possesses a unique extracellular region that contains two immunoglobulin-like domains, three epidermal growth factor (EGF)-like domains and three fibronectin type III repeats. The ligand angiopoietin-1 binds to this receptor and mediates a signaling pathway that functions in embryonic vascular development. Mutations in this gene are associated with inherited venous malformations of the skin and mucous membranes. Alternative splicing results in multiple transcript variants. Additional alternatively spliced transcript variants of this gene have been described, but their full-length nature is not known. [provided by RefSeq, Feb 2014] (NCBI Entrez Gene Database, 7010)
Link: http://www.ncbi.nlm.nih.gov/gene/7010

Genes (1):
TEK
